Organism: Homo sapiens
Source: ChEA3 tissue library, colon
Content: genes co-expressed with the factor in samples of this tissue

Co-expressed genes (300):
GZMM, KLRK1, TBX21, S1PR5, MLC1, TRGC2, MATK, TRBV7-9, FCRL6, FGFBP2, C11orf21, TRGC1, LCK, S1PR4, TBC1D10C, FAM78A, CD8A, CX3CR1, TSPAN32, TRBV4-1, CORO1A, RP11-1094M14.8, ARMH1, TRBC1, MYO1G,
ITGAL, TRBC2, RNF166, TRBV21-1, SH2D1B, SASH3, GPSM3, ARHGAP45, KLRF1, TRAC, RASGRP2, TRAV12-1, GZMH, TRAV14DV4, RAB37, LAT, ARHGAP30, PIK3CD, DEF6, IL2RB, TRAV8-4, RIPOR2, TRDC, CTSW, FGD3,
TRAV21, CDC42SE1, C16orf54, P2RY8, PSTPIP1, NCF1B, SEPTIN1, TRAF3IP3, RASAL3, RGS19, TCF7, OSCAR, BIN2, CD37, TRGV10, NCF1C, VAV1, SAP25, CD6, APBB1IP, FGR, KCNAB2, FMNL1, PPM1M, ARHGEF1,
STK10, FUT7, ANKRD13D, CD8B, GATA1, WAS, LTB, ACAP1, ZNF671, ADAM8, AGAP2, PYHIN1, TRAV5, CD3D, PTCRA, SIPA1, FCMR, TRBV6-6, LIM2, NFE2, TRAT1, TRAV41, ITGB7, TRAV8-1, KLRC4-KLRK1,
GIMAP1-GIMAP5, PLCB2, LIMD2, CYTH4, RGS14, ARHGDIB, SELL, ITGB2, AGER, MYO1F, PTPN6, ARRB2, ARHGAP9, CERKL, HBQ1, EVL, CLEC2D, NRGN, ZNF683, PHOSPHO1, KIR2DL3, HEATR9, IGHD, TRAV12-2, GIMAP7,
BCL11B, R3HDM4, DOK2, GP9, CSK, ICAM3, TRBV7-3, CTD-2545M3.6, PRAM1, PVRIG, TRBV10-3, LILRA2, RAC2, ITGAM, HLA-C, TRAV6, OLIG1, TRAV24, GRAP2, ITGA2B, PTPRCAP, C19orf38, PRKCB, HVCN1, FCHO1,
LSP1, LAT2, ARHGAP4, RIN3, TRBV6-1, PCP2, LRRC25, NFAM1, TREML1, DPEP2, FCN1, GRK6, SELPLG, GPR171, ARHGAP25, GPR18, CLEC12A, SEMA4D, SLC25A37, TTC24, SPI1, NCF1, AKNA, CD40LG, C19orf84,
GLT1D1, DGKZ, TESPA1, CRIP3, NLRC3, PPBP, CFP, IRF5, CD53, FBXO7, TRBV24-1, SLAMF6, RASGRP4, VSIR, CD48, GIMAP4, ZNF467, NCF2, LILRA6, TUBB1, LY6G6F, TRBV12-4, LEF1, CCR7, CD7,
HCK, CXorf65, SLC46A2, MOB3A, HLA-E, FRAT1, GATA3, HK3, GNLY, FYB1, MAL, MYL4, GPR25, OR52K3P, SSTR3, GTSF1L, SUSD3, ZAP70, FCER2, PATL2, TRGV9, ABTB1, CARMIL2, FOLR3, HCLS1,
LCP1, COTL1, RUNX3, CD3E, MNDA, TMC8, OR2W3, ABCA7, FCGR3A, ACRBP, GYPC, TMEM71, TREML2, LST1, SAMD3, LTB4R, IKZF1, HRH2, SIGLEC5, CYFIP2, RP4-669L17.8, CCM2, CDKN2D, PARVG, CCR9,
ZDHHC18, GAB3, ADORA2A, HLA-B, TRAV10, CD79B, ADGRE5, HLA-A, JAK3, TRBV7-7, IPCEF1, PIK3R5, CLEC12B, SYTL1, CXCR1, RP11-229P13.27, RASGRP1, RGS18, LINGO3, LRCH4, ALOX5, LPAR2, ATG16L2, KIR3DL2, DENND4B,
LAPTM5, PRSS57, SIGLEC9, SH2B2, THEMIS2, IL18RAP, GMFG, ALOX12, RP11-564A8.8, HEMGN, TRBV18, EVI2A, P2RY13, ADGRG5, FKBP8, BTK, CSTA, RINL, NLRC4, NOD2, LYN, CARD11, NLRP1, FPR1, SIRPB1

Transcription factor: EOMES (eomesodermin)
